KIAA1033
Homo sapiens, miEAA, NPInter mature

microRNAs (46):
hsa-miR-1200 hsa-miR-125a-3p hsa-miR-125b-1-3p hsa-miR-126-3p hsa-miR-127-3p hsa-miR-130a-3p hsa-miR-135a-5p hsa-miR-135b-3p hsa-miR-136-3p hsa-miR-16-1-3p hsa-miR-183-3p hsa-miR-216a-3p hsa-miR-221-3p hsa-miR-23a-3p hsa-miR-23b-3p hsa-miR-302a-3p hsa-miR-3065-3p hsa-miR-3121-3p hsa-miR-342-3p hsa-miR-378a-3p hsa-miR-384 hsa-miR-4251 hsa-miR-4282 hsa-miR-4303 hsa-miR-4319
hsa-miR-4324 hsa-miR-4329 hsa-miR-485-3p hsa-miR-487a-3p hsa-miR-494-3p hsa-miR-495-3p hsa-miR-496 hsa-miR-513a-3p hsa-miR-532-3p hsa-miR-544b hsa-miR-545-3p hsa-miR-548c-3p hsa-miR-561-3p hsa-miR-574-3p hsa-miR-580-3p hsa-miR-590-3p hsa-miR-607 hsa-miR-646 hsa-miR-888-3p hsa-miR-938 hsa-miR-944
